# AP-3 adaptor complex

Organism: Canis lupus familiaris
Source: Gene Ontology annotations
Aspect: cellular component
Evidence codes: IBA biological aspect of ancestor; IEA electronic annotation

A heterotetrameric AP-type membrane coat adaptor complex that consists of beta3, delta, mu3 and sigma3 subunits and is found associated with endosomal membranes. AP-3 does not appear to associate with clathrin in all organisms. In at least humans, the AP-3 complex can be heterogeneric due to the existence of multiple subunit isoforms encoded by different genes (beta3A and beta3B, mu3A and mu3B, and sigma3A and sigma3B).

Genes annotated directly (4):
- AP3M1 (adaptor related protein complex 3 subunit mu 1): part of, IBA
- AP3M2 (adaptor related protein complex 3 subunit mu 2): part of, IBA
- VPS11 (VPS11 core subunit of CORVET and HOPS complexes): colocalizes with, IEA
- VPS33A (VPS33A core subunit of CORVET and HOPS complexes): colocalizes with, IEA

Genes annotated directly: part of, IEA (5):
AP3S2, AP3D1, AP3B2, AP3S1, AP3B1

Identifier: GO:0030123
Parent terms: is a AP-type membrane coat adaptor complex
